GO term: P-type potassium transmembrane transporter activity
Species: Rattus norvegicus
Database: Gene Ontology annotations
Description: Enables the transfer of a solute or solutes from one side of a membrane to the other according to the reaction: ATP + H2O + K+(out) = ADP + phosphate + K+(in).
Identifier: GO:0008556
Synonyms: ATP-dependent potassium transmembrane transporter activity; K+-transporting ATPase activity; potassium transmembrane transporter activity, phosphorylative mechanism; potassium transporting ATPase activity; potassium-transporting ATPase activity; potassium-uptake-ATPase activity
Parent terms: is a potassium ion transmembrane transporter activity; is a P-type ion transporter activity; is a ATPase-coupled monoatomic cation transmembrane transporter activity
Child terms with annotated genes: P-type sodium:potassium-exchanging transporter activity (9); P-type potassium:proton transporter activity (2)
Aspect: molecular function
Evidence codes: IEA electronic annotation; ISO sequence orthology

Genes annotated directly (1):
- Atp1a1 (ATPase Na+/K+ transporting subunit alpha 1): enables, IEA; ISO

Genes annotated directly: enables, IEA (5):
- Atp12a (ATPase H+/K+ transporting non-gastric alpha2 subunit)
- Atp1a2 (ATPase Na+/K+ transporting subunit alpha 2)
- Atp1a3 (ATPase Na+/K+ transporting subunit alpha 3)
- Atp1a4 (ATPase Na+/K+ transporting subunit alpha 4)
- Atp4a (ATPase H+/K+ transporting subunit alpha)

Further genes annotated to more specific terms (4):
- Atp1b1 (ATPase Na+/K+ transporting subunit beta 1)
- Atp1b2 (ATPase Na+/K+ transporting subunit beta 2)
- Atp1b3 (ATPase Na+/K+ transporting subunit beta 3)
- Myh9 (myosin, heavy chain 9)
